Medullary Thymic Epithelial Cell Type 1 - Thoracic Thymus
Homo sapiens, Enrichr library HuBMAP ASCTplusB augmented 2022

Set type: marker genes of a cell type
Resource: https://hubmapconsortium.github.io/ccf-asct-reporter/

Genes (108):
ABCA8, ABCC3, ACKR1, APLNR, APOE, BCAM, C12orf56, C1QB, C1R, C1S, C3, CALML3, CALML5, CAV2, CAVIN1, CCDC3, CCDC8, CCL18, CCL19, CCL2, CCL21, CCL25, CDS1, CFC1, CH25H,
CLU, CNTN4, CSTA, CXCL11, CYP26B1, DCN, DLC1, DLL4, DMRT2, DPT, ENAH, EPS8, FAM114A1, FATE1, FERMT2, FKBP9, FMOD, FN1, FOXN1, FOXS1, FRMD1, GJA5, GOLM1, GPNMB, HAO2,
IGFBPL1, IRF6, IRX6, ITGA2, IVL, KRT13, KRT14, KRT15, KRT16, KRT17, KRT19, KRT5, KRT6A, KRT75, KRT8, LAMA4, LAMB1, LRP1, LTBP2, MARCO, MET, MYH8, NPY1R, OSMR, PAPLN,
PARD6G, PARVA, PAX9, PKP1, PLAT, PRRX1, PTGDS, RASSF10, RHPN2, RNASE1, RNASE7, ROBO4, RP11-766F14.2, S100A14, SAA1, SCEL, SERPINB5, SIX2, SLPI, SMOC2, SOD3, SPARCL1, SPINK5, SYNPO2, TFF3,
TGM2, TMTC1, TNC, TP53AIP1, TRIM29, UACA, UBD, WWTR1
